SPT8 (SAGA complex subunit SPT8)
Saccharomyces cerevisiae, TFLink, small- and large-scale evidence

Targets (1):
SER3
